Organism: Homo sapiens
Source: Gene Ontology annotations
Aspect: molecular function
Evidence codes: IEA electronic annotation; TAS traceable author statement

Genes annotated directly (4):
- PPARG: enables, TAS PMID:9568715
- PTGER1: enables, IEA
- PTGER3: enables, IEA
- PTGER4: enables, IEA

Further genes annotated to more specific terms (6):
- PTGIR
- PTGDR2
- HPGD (15-hydroxyprostaglandin dehydrogenase)
- PTGDR
- PTGER2
- PTGFR

GO term: prostaglandin receptor activity
Combining with a prostaglandin (PG) to initiate a change in cell activity.
Identifier: GO:0004955
Parent terms: is a prostanoid receptor activity
Child terms with annotated genes: prostaglandin J receptor activity (2); prostaglandin D receptor activity (2); prostaglandin E receptor activity (5); prostaglandin F receptor activity (2); prostacyclin receptor activity (1)
